GO term: regulation of viral process
Species: Arabidopsis thaliana
Database: Gene Ontology annotations
Description: Any process that modulates the rate or extent of the viral life cycle, the set of processes by which a virus reproduces and spreads among hosts.
Identifier: GO:0050792
Parent terms: is a regulation of biological process
Regulates: regulates viral process
Child terms with annotated genes: regulation by virus of viral protein levels in host cell (2)
Aspect: biological process
Evidence codes: IMP mutant phenotype

Genes annotated directly (2):
- AT5G45190 (Cyclin family protein): acts upstream of or within, IMP PMID:17468259
- CDKC2 (cyclin dependent kinase group C2): acts upstream of or within, IMP PMID:17468259

Further genes annotated to more specific terms (2):
BTR1L RH8
